Gene list: MOTESANIB
Species: Homo sapiens
Database: Harmonizome dataset DGIdb Drug Targets 2026
Description: A pyridinecarboxamide that has formula C22H23N5O. (Chemical Entities of Biological Interest Ontology, CHEBI_51098)
Link: https://dgidb.org/results?searchType=drug&searchTerms=MOTESANIB
Set type: drug
Association: protein-drug associations by data aggregation and curation
Measurement: association by data aggregation

Genes (8):
FLT1, RET, FLT4, PDGFRA, KDR, PDGFRB, KIT, YES1
